N-acetyl-beta-glucosaminyl-derivative 4-beta-N-acetylgalactosaminyltransferase activity
Macaca mulatta, Gene Ontology annotations

Catalysis of the reaction: an N-acetyl-beta-D-glucosaminyl derivative + UDP-N-acetyl-alpha-D-galactosamine = an N-acetyl-beta-D-galactosaminyl-(1->4)-N-acetyl-beta-D-glucosaminyl derivative + UDP + H+.

Identifier: GO:0033842
Synonyms: N-acetyl-beta-glucosaminyl-glycoprotein 4-beta-N-acetylgalactosaminyltransferase activity
Parent terms: is a acetylgalactosaminyltransferase activity
Aspect: molecular function
Evidence codes: IEA electronic annotation

Genes annotated directly (2):
- B4GALNT3 (beta-1,4-N-acetyl-galactosaminyltransferase 3): enables, IEA
- B4GALNT4 (beta-1,4-N-acetyl-galactosaminyltransferase 4): enables, IEA
